# TG(18:1(11Z)/18:2(9Z,12Z)/20:2n6)

Organism: Homo sapiens
Source: Harmonizome dataset HMDB Metabolites of Enzymes
Set type: metabolite
Association: protein-metabolite associations by manual literature curation
Measurement: association by literature curation

Genes (34):
- APOC3 (apolipoprotein C3)
- LIPE (lipase E, hormone sensitive type)
- PLB1 (phospholipase B1)
- CPT1B (carnitine palmitoyltransferase 1B)
- CETP (cholesteryl ester transfer protein)
- LIPG (lipase G, endothelial type)
- APOA1 (apolipoprotein A1)
- DGAT1 (diacylglycerol O-acyltransferase 1)
- APOB (apolipoprotein B)
- APOA4 (apolipoprotein A4)
- CD36 (CD36 molecule (CD36 blood group))
- PNLIPRP1 (pancreatic lipase related protein 1)
- MOGAT3 (monoacylglycerol O-acyltransferase 3)
- MGLL (monoglyceride lipase)
- APOA5 (apolipoprotein A5)
- CPT1A (carnitine palmitoyltransferase 1A)
- SLC27A1 (solute carrier family 27 member 1)
- PNPLA3 (patatin like domain 3, 1-acylglycerol-3-phosphate O-acyltransferase)
- P4HB (prolyl 4-hydroxylase subunit beta)
- CPT2 (carnitine palmitoyltransferase 2)
- LPL (lipoprotein lipase)
- APOE (apolipoprotein E)
- PNPLA4 (patatin like domain 4, phospholipase and triacylglycerol lipase)
- CES1 (carboxylesterase 1)
- MOGAT1 (monoacylglycerol O-acyltransferase 1)
- LIPC (lipase C, hepatic type)
- DGAT2 (diacylglycerol O-acyltransferase 2)
- PNLIP (pancreatic lipase)
- LIPA (lipase A, lysosomal acid type)
- PNLIPRP2 (pancreatic lipase related protein 2 (gene/pseudogene))
- MTTP (microsomal triglyceride transfer protein)
- LIPF (lipase F, gastric type)
- CEL (carboxyl ester lipase)
- MOGAT2 (monoacylglycerol O-acyltransferase 2)

Link: http://www.hmdb.ca/metabolites/HMDB49395
